vitelliform macular dystrophy 5
Homo sapiens, GenCC gene-disease validity submissions

Identifier: MONDO:0014509

Genes (1):
- IMPG2 (interphotoreceptor matrix proteoglycan 2): limited (unknown, Labcorp Genetics (formerly Invitae)) PMID:20673862 PMID:25085631; definitive (autosomal dominant, G2P) PMID:28644393 PMID:30300315; strong (autosomal dominant, PanelApp Australia) PMID:32242237
